# negative regulation of phosphorylation (GO:0042326)

Organism: Homo sapiens
Source: miEAA, GO Annotations indirect mature

microRNAs (571):
hsa-let-7a-3p, hsa-let-7a-5p, hsa-let-7b-3p, hsa-let-7b-5p, hsa-let-7c-5p, hsa-let-7d-5p, hsa-let-7e-5p, hsa-let-7f-1-3p, hsa-let-7f-2-3p, hsa-let-7f-5p, hsa-let-7g-5p, hsa-let-7i-5p, hsa-miR-1-3p, hsa-miR-101-3p, hsa-miR-106a-5p, hsa-miR-106b-5p, hsa-miR-10b-5p, hsa-miR-1185-1-3p, hsa-miR-1185-2-3p, hsa-miR-1185-5p, hsa-miR-1197, hsa-miR-1207-5p, hsa-miR-1224-3p, hsa-miR-1229-3p, hsa-miR-122b-5p,
hsa-miR-1233-5p, hsa-miR-1237-5p, hsa-miR-124-3p, hsa-miR-1248, hsa-miR-125a-5p, hsa-miR-125b-5p, hsa-miR-126-3p, hsa-miR-1260a, hsa-miR-1260b, hsa-miR-1265, hsa-miR-1267, hsa-miR-1273h-5p, hsa-miR-128-3p, hsa-miR-1288-3p, hsa-miR-1288-5p, hsa-miR-1293, hsa-miR-1303, hsa-miR-1304-3p, hsa-miR-1304-5p, hsa-miR-132-3p, hsa-miR-133a-3p, hsa-miR-133b, hsa-miR-1343-5p, hsa-miR-135a-5p, hsa-miR-137-3p,
hsa-miR-138-5p, hsa-miR-142-3p, hsa-miR-142-5p, hsa-miR-144-5p, hsa-miR-145-5p, hsa-miR-1468-3p, hsa-miR-146a-5p, hsa-miR-146b-5p, hsa-miR-147a, hsa-miR-148a-3p, hsa-miR-148a-5p, hsa-miR-148b-3p, hsa-miR-149-3p, hsa-miR-152-3p, hsa-miR-153-3p, hsa-miR-1537-5p, hsa-miR-155-3p, hsa-miR-155-5p, hsa-miR-15a-5p, hsa-miR-15b-5p, hsa-miR-16-5p, hsa-miR-17-5p, hsa-miR-181a-5p, hsa-miR-181b-5p, hsa-miR-181c-5p,
hsa-miR-182-5p, hsa-miR-1825, hsa-miR-1827, hsa-miR-186-3p, hsa-miR-187-5p, hsa-miR-188-3p, hsa-miR-18a-3p, hsa-miR-1908-5p, hsa-miR-1909-3p, hsa-miR-1909-5p, hsa-miR-190a-5p, hsa-miR-1910-3p, hsa-miR-1911-3p, hsa-miR-192-5p, hsa-miR-193b-5p, hsa-miR-194-5p, hsa-miR-195-5p, hsa-miR-196a-5p, hsa-miR-196b-5p, hsa-miR-1972, hsa-miR-198, hsa-miR-199a-5p, hsa-miR-199b-5p, hsa-miR-200b-3p, hsa-miR-200c-3p,
hsa-miR-202-3p, hsa-miR-203a-5p, hsa-miR-204-5p, hsa-miR-208a-3p, hsa-miR-208b-3p, hsa-miR-20a-5p, hsa-miR-20b-5p, hsa-miR-2115-5p, hsa-miR-212-3p, hsa-miR-214-5p, hsa-miR-215-5p, hsa-miR-216a-5p, hsa-miR-217-5p, hsa-miR-218-5p, hsa-miR-219b-5p, hsa-miR-22-3p, hsa-miR-221-3p, hsa-miR-221-5p, hsa-miR-222-3p, hsa-miR-222-5p, hsa-miR-223-5p, hsa-miR-2277-3p, hsa-miR-2355-5p, hsa-miR-23b-3p, hsa-miR-24-3p,
hsa-miR-25-3p, hsa-miR-26b-5p, hsa-miR-28-5p, hsa-miR-296-3p, hsa-miR-298, hsa-miR-299-5p, hsa-miR-29b-2-5p, hsa-miR-29c-3p, hsa-miR-300, hsa-miR-302a-3p, hsa-miR-302c-3p, hsa-miR-302f, hsa-miR-3065-5p, hsa-miR-30a-3p, hsa-miR-30b-3p, hsa-miR-30d-3p, hsa-miR-30e-3p, hsa-miR-31-3p, hsa-miR-3121-3p, hsa-miR-3136-3p, hsa-miR-3139, hsa-miR-3140-3p, hsa-miR-3147, hsa-miR-3148, hsa-miR-3150a-3p,
hsa-miR-3150b-3p, hsa-miR-3156-3p, hsa-miR-3160-3p, hsa-miR-3169, hsa-miR-3170, hsa-miR-3175, hsa-miR-3180, hsa-miR-3180-3p, hsa-miR-3180-5p, hsa-miR-3196, hsa-miR-32-5p, hsa-miR-3202, hsa-miR-320a-3p, hsa-miR-323a-3p, hsa-miR-323a-5p, hsa-miR-326, hsa-miR-328-3p, hsa-miR-328-5p, hsa-miR-329-5p, hsa-miR-330-5p, hsa-miR-331-3p, hsa-miR-335-3p, hsa-miR-335-5p, hsa-miR-33b-3p, hsa-miR-340-5p,
hsa-miR-342-3p, hsa-miR-345-5p, hsa-miR-34a-3p, hsa-miR-34a-5p, hsa-miR-34c-5p, hsa-miR-3605-5p, hsa-miR-3616-3p, hsa-miR-3616-5p, hsa-miR-3617-5p, hsa-miR-363-3p, hsa-miR-3658, hsa-miR-3659, hsa-miR-365a-3p, hsa-miR-365b-3p, hsa-miR-3663-3p, hsa-miR-3665, hsa-miR-3667-3p, hsa-miR-3668, hsa-miR-367-5p, hsa-miR-3672, hsa-miR-3679-5p, hsa-miR-3688-3p, hsa-miR-3689a-3p, hsa-miR-3689b-3p, hsa-miR-3689c,
hsa-miR-3689d, hsa-miR-370-3p, hsa-miR-3714, hsa-miR-371b-5p, hsa-miR-372-3p, hsa-miR-373-3p, hsa-miR-373-5p, hsa-miR-374b-5p, hsa-miR-375-3p, hsa-miR-3910, hsa-miR-3912-5p, hsa-miR-3927-3p, hsa-miR-3929, hsa-miR-3937, hsa-miR-3973, hsa-miR-423-3p, hsa-miR-423-5p, hsa-miR-4254, hsa-miR-4255, hsa-miR-4257, hsa-miR-4260, hsa-miR-4265, hsa-miR-4267, hsa-miR-4268, hsa-miR-4276,
hsa-miR-4281, hsa-miR-4282, hsa-miR-4284, hsa-miR-4287, hsa-miR-4289, hsa-miR-429, hsa-miR-4290, hsa-miR-4291, hsa-miR-4295, hsa-miR-4296, hsa-miR-4310, hsa-miR-4322, hsa-miR-4329, hsa-miR-4418, hsa-miR-4434, hsa-miR-4436a, hsa-miR-4436b-3p, hsa-miR-4455, hsa-miR-4458, hsa-miR-4463, hsa-miR-4464, hsa-miR-4474-5p, hsa-miR-4478, hsa-miR-448, hsa-miR-4483,
hsa-miR-4487, hsa-miR-4488, hsa-miR-449a, hsa-miR-449b-3p, hsa-miR-449b-5p, hsa-miR-4500, hsa-miR-4504, hsa-miR-4505, hsa-miR-450a-2-3p, hsa-miR-4516, hsa-miR-451a, hsa-miR-452-5p, hsa-miR-4527, hsa-miR-4531, hsa-miR-4533, hsa-miR-4537, hsa-miR-455-3p, hsa-miR-455-5p, hsa-miR-4632-5p, hsa-miR-4633-3p, hsa-miR-4640-5p, hsa-miR-4643, hsa-miR-4645-5p, hsa-miR-4648, hsa-miR-4650-3p,
hsa-miR-4652-3p, hsa-miR-4654, hsa-miR-4658, hsa-miR-4659a-3p, hsa-miR-4659b-3p, hsa-miR-4662a-5p, hsa-miR-4667-5p, hsa-miR-4668-5p, hsa-miR-4672, hsa-miR-4673, hsa-miR-4676-3p, hsa-miR-4681, hsa-miR-4682, hsa-miR-4685-3p, hsa-miR-4689, hsa-miR-4690-3p, hsa-miR-4697-5p, hsa-miR-4700-3p, hsa-miR-4700-5p, hsa-miR-4710, hsa-miR-4717-3p, hsa-miR-4718, hsa-miR-4719, hsa-miR-4721, hsa-miR-4724-5p,
hsa-miR-4726-3p, hsa-miR-4726-5p, hsa-miR-4728-3p, hsa-miR-4728-5p, hsa-miR-4729, hsa-miR-4731-5p, hsa-miR-4732-5p, hsa-miR-4740-3p, hsa-miR-4742-5p, hsa-miR-4743-3p, hsa-miR-4747-5p, hsa-miR-4748, hsa-miR-4753-5p, hsa-miR-4763-3p, hsa-miR-4769-5p, hsa-miR-4772-3p, hsa-miR-4773, hsa-miR-4778-3p, hsa-miR-4784, hsa-miR-4789-5p, hsa-miR-4790-5p, hsa-miR-4795-5p, hsa-miR-485-5p, hsa-miR-486-3p, hsa-miR-492,
hsa-miR-493-5p, hsa-miR-495-3p, hsa-miR-4999-5p, hsa-miR-499a-5p, hsa-miR-5000-3p, hsa-miR-5008-5p, hsa-miR-503-5p, hsa-miR-505-5p, hsa-miR-506-3p, hsa-miR-506-5p, hsa-miR-5088-3p, hsa-miR-509-3-5p, hsa-miR-509-5p, hsa-miR-5093, hsa-miR-512-5p, hsa-miR-515-3p, hsa-miR-5191, hsa-miR-5196-5p, hsa-miR-519a-3p, hsa-miR-519b-3p, hsa-miR-519c-3p, hsa-miR-519d-3p, hsa-miR-519e-3p, hsa-miR-520a-3p, hsa-miR-520a-5p,
hsa-miR-520b-3p, hsa-miR-520c-3p, hsa-miR-520f-3p, hsa-miR-520h, hsa-miR-525-5p, hsa-miR-542-3p, hsa-miR-543, hsa-miR-544b, hsa-miR-548a-5p, hsa-miR-548aa, hsa-miR-548ab, hsa-miR-548ac, hsa-miR-548ad-5p, hsa-miR-548ae-3p, hsa-miR-548ae-5p, hsa-miR-548ag, hsa-miR-548ah-3p, hsa-miR-548ai, hsa-miR-548aj-3p, hsa-miR-548aj-5p, hsa-miR-548ak, hsa-miR-548am-3p, hsa-miR-548am-5p, hsa-miR-548ap-3p, hsa-miR-548ap-5p,
hsa-miR-548aq-3p, hsa-miR-548aq-5p, hsa-miR-548ar-5p, hsa-miR-548as-5p, hsa-miR-548at-5p, hsa-miR-548au-5p, hsa-miR-548aw, hsa-miR-548ay-5p, hsa-miR-548b-5p, hsa-miR-548ba, hsa-miR-548bb-3p, hsa-miR-548bb-5p, hsa-miR-548c-5p, hsa-miR-548d-3p, hsa-miR-548d-5p, hsa-miR-548e-3p, hsa-miR-548f-5p, hsa-miR-548g-5p, hsa-miR-548h-3p, hsa-miR-548h-5p, hsa-miR-548i, hsa-miR-548j-3p, hsa-miR-548j-5p, hsa-miR-548m, hsa-miR-548o-5p,
hsa-miR-548t-3p, hsa-miR-548v, hsa-miR-548w, hsa-miR-548x-3p, hsa-miR-548x-5p, hsa-miR-548y, hsa-miR-548z, hsa-miR-5571-5p, hsa-miR-5572, hsa-miR-558, hsa-miR-5581-3p, hsa-miR-5584-5p, hsa-miR-559, hsa-miR-561-3p, hsa-miR-567, hsa-miR-5681a, hsa-miR-5685, hsa-miR-5688, hsa-miR-5694, hsa-miR-5696, hsa-miR-570-3p, hsa-miR-570-5p, hsa-miR-5701, hsa-miR-5703, hsa-miR-572,
hsa-miR-573, hsa-miR-574-5p, hsa-miR-576-5p, hsa-miR-578, hsa-miR-5787, hsa-miR-581, hsa-miR-582-5p, hsa-miR-583, hsa-miR-584-3p, hsa-miR-584-5p, hsa-miR-589-3p, hsa-miR-590-3p, hsa-miR-6074, hsa-miR-6089, hsa-miR-6124, hsa-miR-615-3p, hsa-miR-615-5p, hsa-miR-616-5p, hsa-miR-619-3p, hsa-miR-637, hsa-miR-639, hsa-miR-641, hsa-miR-642a-3p, hsa-miR-642b-3p, hsa-miR-645,
hsa-miR-6500-5p, hsa-miR-6501-3p, hsa-miR-6503-5p, hsa-miR-6507-5p, hsa-miR-6508-3p, hsa-miR-651-3p, hsa-miR-6511a-5p, hsa-miR-6514-3p, hsa-miR-654-3p, hsa-miR-657, hsa-miR-659-3p, hsa-miR-663a, hsa-miR-665, hsa-miR-6721-5p, hsa-miR-6722-3p, hsa-miR-6732-5p, hsa-miR-6734-3p, hsa-miR-6735-5p, hsa-miR-6737-5p, hsa-miR-6740-5p, hsa-miR-6749-5p, hsa-miR-675-3p, hsa-miR-6752-3p, hsa-miR-6752-5p, hsa-miR-6753-3p,
hsa-miR-6753-5p, hsa-miR-6759-5p, hsa-miR-6761-5p, hsa-miR-6763-5p, hsa-miR-6765-3p, hsa-miR-6765-5p, hsa-miR-6768-3p, hsa-miR-6768-5p, hsa-miR-6778-5p, hsa-miR-6779-5p, hsa-miR-6780a-5p, hsa-miR-6785-5p, hsa-miR-6787-5p, hsa-miR-6790-5p, hsa-miR-6793-3p, hsa-miR-6795-5p, hsa-miR-6796-5p, hsa-miR-6798-5p, hsa-miR-6799-5p, hsa-miR-6801-5p, hsa-miR-6802-5p, hsa-miR-6803-3p, hsa-miR-6804-3p, hsa-miR-6805-5p, hsa-miR-6811-3p,
hsa-miR-6812-5p, hsa-miR-6815-5p, hsa-miR-6816-5p, hsa-miR-6818-5p, hsa-miR-6819-5p, hsa-miR-6825-5p, hsa-miR-6827-5p, hsa-miR-6828-3p, hsa-miR-6831-5p, hsa-miR-6832-5p, hsa-miR-6841-5p, hsa-miR-6842-5p, hsa-miR-6847-5p, hsa-miR-6851-5p, hsa-miR-6854-5p, hsa-miR-6855-5p, hsa-miR-6858-5p, hsa-miR-6864-3p, hsa-miR-6865-5p, hsa-miR-6866-5p, hsa-miR-6867-5p, hsa-miR-6873-5p, hsa-miR-6874-5p, hsa-miR-6879-5p, hsa-miR-6880-5p,
hsa-miR-6882-3p, hsa-miR-6883-5p, hsa-miR-6884-5p, hsa-miR-6885-5p, hsa-miR-6886-3p, hsa-miR-6887-3p, hsa-miR-6887-5p, hsa-miR-6890-3p, hsa-miR-6893-3p, hsa-miR-6895-5p, hsa-miR-708-5p, hsa-miR-7107-3p, hsa-miR-7109-5p, hsa-miR-7110-5p, hsa-miR-7151-3p, hsa-miR-7151-5p, hsa-miR-7155-3p, hsa-miR-7155-5p, hsa-miR-7157-5p, hsa-miR-7162-3p, hsa-miR-767-3p, hsa-miR-7704, hsa-miR-7843-5p, hsa-miR-7852-3p, hsa-miR-7855-5p,
hsa-miR-7974, hsa-miR-8060, hsa-miR-8075, hsa-miR-8078, hsa-miR-8089, hsa-miR-8485, hsa-miR-873-3p, hsa-miR-877-5p, hsa-miR-892c-3p, hsa-miR-892c-5p, hsa-miR-9-5p, hsa-miR-92a-3p, hsa-miR-92b-3p, hsa-miR-93-5p, hsa-miR-938, hsa-miR-939-5p, hsa-miR-942-5p, hsa-miR-95-3p, hsa-miR-96-5p, hsa-miR-98-3p, hsa-miR-98-5p
